# hyperferritinemia-cataract syndrome

Organism: Xenopus tropicalis
Source: Alliance of Genome Resources disease annotations
Evidence codes: IEA electronic annotation

A syndrome characterized by elevated circulating levels of ferritin without iron overload and early onset cataracts that has material basis in heterozygous mutation in the iron responsive element in the 5-prime noncoding region of FTL on 19q13.33.

Associated genes (1):
- MGC75752 (uncharacterized protein MGC75752): implicated via orthology, IEA based on FTL (Hsa)

Identifier: DOID:0111256
Synonyms: Bonneau-Beaumont syndrome; dominant hyperferritinemia and cataract; hereditary hyperferritinemia-cataract syndrome; hereditary hyperferritinemia with congenital cataracts; HHCS; HRFTC
Parent terms: is a autosomal dominant disease; is a syndrome; is a cataract; is a Hyperferritinemia
